Set: mesothelioma cell line
Species: Homo sapiens
Database: Harmonizome dataset TISSUES Text-mining Tissue Protein Expression Evidence Scores
Set type: tissue
Association: protein-tissue associations from automated text-mining of biomedical literature
Measurement: association by text-mining

Genes (165):
POLA2, NF2, MSLN, LRRN4, RPL18A, BCL2L1, AKT1, UPK3B, BIRC5, CASP3, CDKN2A, TP53, PUF60, BAX, MTOR, PSMA6, SP1, RBM8A, TYMS, RAB12, DIO2, EGFR, RECQL5, AXL, COPB2,
PDGFD, PRPF19, MMP2, CCND1, RRM1, WIF1, GCSH, MDK, DVL1, PSMB5, SCNN1D, TNFSF10, SECISBP2, IFNGR2, SPARCL1, CLNS1A, CDKN2B, SLC49A4, CHEK1, AHNAK, TGFBI, POLD1, FOLR1, COPA, CUL4A,
PDGFA, IFNA1, BST1, DHDH, CALB2, HMBS, CD46, EIF4EBP1, HGF, ARHGAP32, TYMP, CASP8, MDM2, CLMP, PRCP, POLR2A, DVL3, ZHX2, MET, WT1, PIAS3, XAF1, TNC, CCNH, ERCC1,
HRK, TPBG, DPYD, TNFAIP6, MAPK7, HDAC2, SOD2, SELENOS, MCL1, RIPK2, GREM1, CDKN2C, SLC20A2, DHFR, XIAP, YAP1, SLC46A1, MTAP, SHC2, MAPK9, PRDX5, CASP9, FGF2, PPP1R15A, MYCL,
SFRP4, VEGFA, PDPK1, CDH3, SDC1, C19orf48P, DKK1, CASP4, CDC6, GABARAP, CHEK2, CDH2, PDGFB, FN1, CD9, JUNB, FANCD2, BUB1B, CTNNB1, IL4R, AKT3, NT5C, IL6, ETS2, EMD,
IGFBP4, JUN, GJA4, MMP9, PDPN, IGHV3-30, SLC7A11, STAT3, IL3, TGFB2, CSF2, TFPI, FGFR2, FGFR1, SLC29A1, IL32, ZEB2, IGFBP3, IFNGR1, MYC, HTRA1, NTSR1, EEF1A1P6, HADHA, DPP4,
PAPPA, ABCB1, EEF1A1, NLRP3, SLC6A2, ZEB1, RIGI, RAC3, RAC1, CCND3, PTPN1, PLG, HMOX1, S100A4, F3
